Organism: Drosophila melanogaster
Source: Gene Ontology annotations
Aspect: biological process
Evidence codes: IBA biological aspect of ancestor; IDA direct assay; IEA electronic annotation

Genes annotated directly (2):
- Girdin (girdin): involved in, IEA; IBA
- hook (hook): involved in, IDA PMID:11238449; IEA; IBA

Genes annotated directly: involved in, IBA (14):
cos, Khc-73, Kif19A, Klp10A, Klp31E, Klp54D, Klp59C, Klp59D, Klp67A, Klp68D, neb, nod, pav, sub

Further genes annotated to more specific terms (107):
Aplip1, Arl8, Arp1, Arp10, Atg1, ATP6AP2, bdl, BicD, Blos1, Blos2, Blos3, BORCS5, BORCS6, BORCS7, btv, Cby, CG10681, CG13074, CG13531, CG14043, CG15701, CG32137, CG32590, CG3769, CG42366,
CG42837, CG6652, CG7744, CG8004, Cln3, Cluap1, cpa, cpb, DCTN1-p150, DCTN2-p50, DCTN3-p24, DCTN4-p62, DCTN5-p25, DCTN6-p27, Dhc62B, Dhc64C, Dhc98D, didum, dila, Dlc90F, Dlic, dop, Dred, egl, fh,
fu, futsch, g, Golgin104, halo, Hap40, htt, IFT20, IFT43, IFT46, IFT52, IFT54, IFT57, jar, Kap3, Khc, Kif3C, kl-2, klar, Klp64D, Klp98A, Liprin-alpha, Lis-1, Lrrk, Lsd-2,
Marf, milt, Miro, Mob4, nompB, nudE, Oseg1, Oseg2, Oseg4, Oseg5, Oseg6, Pink1, pk, Rab1, rempA, Sac1, Sdic3, SdicA, SdicB, SdicC, Sec5, Snapin, stai, stau, sw,
syd, Ttc26, Ttc30, unc-104, Unc-76, Vamp7, Vap33

GO term: cytoskeleton-dependent intracellular transport
The directed movement of substances along cytoskeletal fibers such as microfilaments or microtubules within a cell.
Identifier: GO:0030705
Parent terms: is a intracellular transport
Child terms with annotated genes: transport along microtubule (107); vesicle cytoskeletal trafficking (15)
